# IRF1 (interferon regulatory factor 1)

Organism: Homo sapiens
Source: ChEA3, GTEx co-expression library
Content: the 300 genes whose expression follows the factor's most closely across GTEx samples

Co-expressed genes (300):
HLA-E, CASP1, TAP1, CARD16, RELB, CARINH, PSMB8-AS1, BCL3, MLKL, ISG20, HLA-B, LITAF, GBP4, HLA-F, ELF4, GBP2, CASP10, HLA-A, LCP2, USF1, NFKB2, ARHGAP25, HELZ2, PPP1R18, GBP1,
PIK3R5, TRIM21, DDX60L, UNC13D, STX11, ST8SIA4, TYMP, RNF166, IFNAR2, GIMAP4, IKZF1, B2M, KDM6B, PSMB8, ITGAX, CSF2RB, VAV1, FMNL1, SP110, NLRC5, ZNF267, ARHGAP45, SNX20, GIMAP2, TAPBP,
SECTM1, GMIP, ICAM1, ZBP1, CYBA, ADAM8, PARVG, MYD88, GPR65, TAGAP, LYN, JAK3, HLA-C, PSMB9, SBNO2, SIPA1, CYTH4, ARHGAP30, THEMIS2, GRAP2, CASP4, PARP9, LILRB2, CDC42SE1, GBP5,
FERMT3, CASP8, MFNG, PGS1, HLA-L, MCTP2, CLEC7A, ITGB2-AS1, TBC1D10C, PIK3CD, ARHGAP9, MEFV, PTPRC, OGFR, RPS6KA1, TRAF3IP3, CTSS, CCR5, PSTPIP1, LIMD2, IL12RB1, UBASH3A, BIN2, GRK6, KLHL6,
GPSM3, ARHGAP4, SASH3, BATF2, CGAS, FGD3, LINC00528, VASP, IL27RA, PLEKHO2, AOAH, ITGAL, FES, IL4R, TAGLN2, IRF2, PIK3CG, ACAP1, WAS, ARAP1, CYBC1, AKNA, GMFG, NMI, MICB,
LST1, PSMB10, FLI1, TRIM25, SCML4, CMTM7, CD2, RNF149, RAB43, RGS19, GLA, SP140L, CD300LF, MYO1F, ZDHHC18, DENND1C, CXorf38, CD53, PLCB2, CORO7, TNFAIP2, TAP2, SLC15A3, FYB1, RASAL3,
TYROBP, ALOX5, RIN3, RARA, LRRC25, MIR3667HG, PTPN6, IL10RB, SCO2, RIPK2, TRAT1, GNAI2, COTL1, CYBB, APOBR, IGFLR1, HLA-J, IL2RG, CORO1A, SH2D3C, LILRA1, TNFSF10, NCF2, OSCAR, LAPTM5,
ADGRE2, CLEC4A, CD33, ZC3HAV1, PARP14, ZNFX1, INPP5D, RELT, ARPC1B, GPR132, TNFSF13B, ARRB2, SAT1, JAML, RAC2, TNFSF8, CD37, UNC93B1, PCED1B-AS1, LINC00861, CFP, TCIRG1, FGR, IFI30, IL10RA,
ANXA2R, GRAMD1A, ITGB2, DOK2, PATL2, CD3G, C16orf54, ICOS, STK10, NCF1B, TBXAS1, IRF7, APOBEC3A, NCF4, DEF6, PTPRE, PTPN22, STK4, DOK3, ADGRE5, CEACAM3, RASGRP4, EFHD2, CCR1, STK17B,
RHBDF2, HCK, HCP5, ICAM3, NUMB, CD300C, ATG16L2, PILRA, ZNF394, SPI1, MXD3, C5AR2, DENND3, LTB, RNASEK, PELATON, KLRK1, WARS1, POU5F1P3, RIPK3, IGSF6, TRPV2, DPEP2, SIGLEC7, ARHGDIB,
AIF1, LUCAT1, HCST, CSF2RA, MX2, HSH2D, NCF1C, APBB1IP, SIGLEC14, H3-3A, CCR4, CD6, LILRA6, FFAR2, NCF1, RHOG, ITGAM, SELPLG, IL18BP, CARD9, HELB, CD3D, FCGR2A, GPR171, HCLS1,
DOCK2, HBB, IFNGR2, GLIPR2, ABI3, LIMK2, SOWAHD, PRAM1, TLR6, IL17RA, TGFB1, RAB27A, PTPRJ, CARD8-AS1, GAPT, TLR1, SHKBP1, PSTPIP2, SIRPG, CD96, ARHGEF1, LAT2, LPAR2, PARP8, TREM1
